hereditary angioedema
Drosophila melanogaster, Alliance of Genome Resources disease annotations

An angioedema that is characterized by recurrent episodes of severe swelling of the skin and mucous membranes.

Identifier: DOID:14735
Synonyms: HAE; HANE; hereditary angioedemas; hereditary angioneurotic edema; hereditary angioneurotic edemas
Parent terms: is a autosomal dominant disease; is a angioedema
Child terms with annotated genes: hereditary angioedema 1 (1)
Evidence codes: IEA electronic annotation

Associated genes (5):
- CG13744 (uncharacterized protein): implicated via orthology, IEA based on PLG (Hsa)
- CG41520 (uncharacterized protein): implicated via orthology, IEA based on ANGPT1 (Hsa)
- Hs3st-B (Heparan sulfate 3-O sulfotransferase-B): implicated via orthology, IEA based on HS3ST6 (Hsa)
- mfr (misfire): implicated via orthology, IEA based on MYOF (Hsa)
- Spn27A (Serpin 27A): marker via orthology, IEA based on SERPING1 (Hsa)
